Organism: Homo sapiens
Source: Enrichr library Virus-Host PPI P-HIPSTer 2020
Set type: human proteins that interact, or are predicted to interact, with a virus or viral protein
Resource: http://phipster.org/

Genes (10):
YWHAQ RBL2 RBL1 SFN RB1 YWHAE YWHAH YWHAG YWHAB YWHAZ

Gene list: Australian bat lyssavirus L protein (gene: L)
